HP_SHORT_SPERM_FLAGELLA
Homo sapiens, MSigDB 2026.2.Hs, Human Phenotype Ontology

Short sperm flagella. Sperm cells with abnormally short flagella. [PMID:30867909]

Exact source: HP:0032559

Members (40):
- AK7 (adenylate kinase 7)
- AK9 (adenylate kinase 9)
- AKAP3 (A-kinase anchoring protein 3)
- BRWD1 (bromodomain and WD repeat domain containing 1)
- CATIP (ciliogenesis associated TTC17 interacting protein)
- CCDC146 (coiled-coil domain containing 146)
- CCDC34 (coiled-coil domain containing 34)
- CFAP206 (cilia and flagella associated protein 206)
- CFAP251 (cilia and flagella associated protein 251)
- CFAP43 (cilia and flagella associated protein 43)
- CFAP44 (cilia and flagella associated protein 44)
- CFAP47 (cilia and flagella associated protein 47)
- CFAP54 (cilia and flagella associated protein 54)
- CFAP57 (cilia and flagella associated protein 57)
- CFAP58 (cilia and flagella associated protein 58)
- CFAP61 (cilia and flagella associated protein 61)
- CFAP65 (cilia and flagella associated protein 65)
- CFAP69 (cilia and flagella associated protein 69)
- CFAP70 (cilia and flagella associated protein 70)
- CFAP74 (cilia and flagella associated protein 74)
- CFAP91 (cilia and flagella associated protein 91)
- DNAH1 (dynein axonemal heavy chain 1)
- DNAH10 (dynein axonemal heavy chain 10)
- DNAH12 (dynein axonemal heavy chain 12)
- DNAH17 (dynein axonemal heavy chain 17)
- DNAH2 (dynein axonemal heavy chain 2)
- DNAH7 (dynein axonemal heavy chain 7)
- DNAH8 (dynein axonemal heavy chain 8)
- DNHD1 (dynein heavy chain domain 1)
- DRC1 (dynein regulatory complex subunit 1)
- DZIP1 (DAZ interacting zinc finger protein 1)
- FSIP2 (fibrous sheath interacting protein 2)
- IFT74 (intraflagellar transport 74)
- LRRC23 (leucine rich repeat containing 23)
- QRICH2 (glutamine rich 2)
- SSX1 (SSX family member 1)
- STK33 (serine/threonine kinase 33)
- TTC29 (tetratricopeptide repeat domain 29)
- USP26 (ubiquitin specific peptidase 26)
- WDR19 (WD repeat domain 19)
